autosomal recessive limb-girdle muscular dystrophy type 2W
Caenorhabditis elegans, Alliance of Genome Resources disease annotations

An autosomal recessive limb-girdle muscular dystrophy that has material basis in compound heterozygous mutation in the LIM zinc finger domain containing 2 gene (LIMS2) on chromosome 2q14.

Identifier: DOID:0110288
Synonyms: autosomal recessive muscular dystrophy with cardiomyopathy and triangular tongue; LGMD2W; limb-girdle muscular dystrophy, type 2W
Parent terms: is a autosomal recessive limb-girdle muscular dystrophy
Evidence codes: IEA electronic annotation

Associated genes (1):
- unc-97 (LIM domain-containing protein unc-97): implicated via orthology, IEA based on LIMS2 (Hsa)
